TCF3 (transcription factor 3)
Homo sapiens, ChEA3 tissue library, innate immunity

Content: genes co-expressed with the factor in samples of this tissue

Co-expressed genes (300):
ZFTA, MTA1, CADM4, CHST10, PTK7, PRRC2B, CLSTN1, SOX12, GOLGA2P7, MEX3A, ADD1, CHD3, ABCA3, RAB11FIP3, CSNK1E, KAZN, PIP4K2B, IGSF3, SALL2, ZBTB18, MAP4, ECE1, BCL9, B4GALNT4, CORO2B,
SLAIN1, POU3F3, PALM, MLLT11, MTSS2, ADGRA3, DPYSL4, MAGED4, LRRC4B, TNPO2, AUTS2, CACNG4, FGF11, ARHGEF25, SGCE, AP2B1, MOXD1, GRIK5, ZNF423, ZNF853, DAB2IP, NLGN2, SOX2, RND2, PODXL2,
SLC22A17, RAB6B, ADGRB2, OBSL1, MAGED4B, ARHGAP35, STMN3, NFATC4, DPYSL5, SOBP, MSL1, MAGED1, CRMP1, ASPNAT, CNTFR, CLIP3, VANGL2, RCOR2, DBN1, NFIX, EFNB3, PTPRF, DDR1, FMN2, SMARCA4,
CBX1, ATAT1, IGDCC4, SV2A, CELSR2, PLXNB3, KCNQ2, ATCAY, DOK4, NKAIN1, SDK1, KIF1A, MMP15, DCLK2, PLXNB1, SEMA5B, SMARCC2, GOLGA2P10, SBK1, L1CAM, SCRN1, PDZRN3, PCDHGB6, SYT11, NDRG4,
TMEM132C, DENND2B, FEZ1, CHST3, TAGLN3, ZNF532, CNN3, JPH4, PAX3, FAM171A1, APLP1, SEPTIN3, CACNG7, TMTC4, B4GAT1, CELSR3, MAP9, CTXN1, SCHIP1, NYAP1, HMGN1, TMEM108, MAPK8IP1, MID1, MTCL1,
PLCG1, ZEB1, LYPD1, DTX3, JAM2, ZIC1, B3GAT1, CASTOR3P, NAP1L1, CASC3, ATP1A3, AGAP1, IFT140, ROBO1, ELMOD1, KIF3C, CDH2, SOX4, FHL1, KDM1A, WASF1, ZIC4, EFNB2, TMEM59L, ZNF512B,
DPP10, NOVA2, TFAP2B, MCC, MPP2, ZNF521, UBE2QL1, KIF5A, TSPAN11, FNBP1L, ADGRG1, BRSK2, ABI2, CRB2, ADGRL1, APC2, MAGEF1, DISP3, SEMA6A, GNAO1, MCF2L, USP22, DDAH1, DZIP1, NR2F2,
BRSK1, PCDHB2, PLEKHG1, RBFOX2, TMEM8B, SLC25A4, NONO, NUCKS1, PCBP2, PTPRD, PRR36, LMX1B, TUBB2B, KIF26B, DACH1, ARHGAP33, PARD3, SGCB, DENND5B, ZIC2, PDZD4, CADM3, CDK2AP1, IGFBP2, CACHD1,
STK36, ZNF536, GPM6B, ST8SIA2, KIAA1549L, ENO2, CNIH2, TTYH1, APBA2, RGMB, STMN4, MAP6, BOC, ARK2C, LRP4, SHC3, ZFYVE9, B3GALNT1, SLC35F1, MORN4, WNT3, ST8SIA1, TTC3, LLGL1, POU3F2,
SPTBN1, DLG5, ALKBH5, PAM, HTATSF1, ADD2, SETBP1, PHF21B, SLC10A4, PNMA8A, IRX1, DNALI1, NGRN, NACAD, NSD2, CTNND2, MEGF8, C14orf132, PFN2, KLF12, GPC2, SOX9, DCHS1, PCGF2, ZBTB12,
NETO2, WASF3, DAB1, TCAF1, SORBS1, SNAP91, ADGRL2, NRCAM, NCAN, DAG1, IRX2, SLIT1, CNTNAP2, PGAP4, SNCAIP, TRIM9, TRIB2, RFX4, PSIP1, NSG2, PCBP4, NMNAT2, FIBIN, SEMA6D, MBOAT2,
MYH10, MATCAP1, LDB2, RAB3A, GRIA1, SOX1, HLTF, NREP, TUBB2A, GNAS, CRIP2, KLHDC8A, LMTK3, NLGN3, CDK5R1, PTPN21, CALB2, CACNA1C, PDE9A, TMEM200C, PSRC1, TP53BP1, MATR3, MAST1, HNRNPDL
